Dorsal nucleus raphe
Mus musculus (genes given as human orthologs), Harmonizome dataset Allen Brain Atlas Adult Mouse Brain Tissue Gene Expression Profiles

Set type: tissue
Association: gene-tissue associations by differential expression of gene across tissues
Measurement: gene expression by in situ hybridization

High expression (534):
CRYBA2, HSPE1, CNTN1, SLC6A4, COL4A2, TUFM, RCAN3, CTHRC1, RIT2, HDAC6, ZW10, TPH2, CHPF2, SLC17A8, GCH1, HTR1A, KLF11, PCDHAC1, SCOC, PSME1, RPS17, EEF1A1, LSR, LRRC43, ESR2,
EN1, SLC35F3, PLEKHG4, COLGALT1, RIMKLB, ZBTB2, SLC22A3, UBAP2, DDC, VWA5B1, PADI4, GREM2, HK1, SH2D7, SCRIB, FH, NCAPH2, DLL1, KCNK7, ERAP1, GSTO2, IL4R, PSMB1, HCRTR1, FCHSD1,
WWP2, IER3IP1, SNX6, WNT5A, TAS2R42, HPS1, CLCN5, CERT1, CLPP, ASCC1, DRC11, ACP6, DTNA, PGAP1, FTMT, TRAPPC11, KIF3A, TMEM126B, TMX3, RUNX2, CCL28, CNTNAP3, PGRMC2, MIS18BP1, ERH,
MCRIP1, FAM169A, PPARGC1B, STARD13, SBK3, ZNF266, DUS2, CD46, ZFC3H1, XCR1, SLC18A2, ABCB10, TMEM33, RTRAF, CDYL2, FAM8A1, FGD5, IFT46, PCDHAC2, C19orf44, SERGEF, LRRC41, PSMA6, STX3, ASPSCR1,
NME1, BBX, MAN2B2, MOSPD2, ARHGAP12, KRTDAP, LHX4, AXDND1, PTOV1, PTBP2, VPS33B, MRPL35, HAUS4, SLC5A7, PCDH11X, NOP10, AASDHPPT, RNF170, MXD1, FAM3C, SPINDOC, PALM2AKAP2, AP2A1, DMP1, ATG12,
ADAMTS10, SPIN4, CUBN, FAM184A, MVK, FANCL, POPDC1, APEH, MYBPH, HDAC3, PSMB2, TMX1, UBA2, AKR1B1, ACACA, MEI1, SLC19A3, TNS1, SRSF10, TUBB3, CRAT, CYP51A1, COL4A1, ANTKMT, TRMT112,
BACE1, SLX4IP, KCNK9, MAN1B1, GALC, XRCC3, NFE2L1, GNPDA1, CHDH, BPNT1, FDFT1, CDHR2, ACLY, SLC10A4, SERINC1, EVA1C, SLC71A1, DRAP1, EXOC4, BEND7, PPP1R3D, AMIGO2, TBCD, CBLN4, GJD4,
NOP58, NDUFA2, ITFG1, PRKCQ, SUSD2, TTC12, SS18, MAPT, NSUN3, ZCCHC17, FAM193A, FRMD4A, DNAJC12, AGO2, CASTOR2, TANGO6, RABAC1, SNRPN, GNS, COQ6, EBF1, GIP, PDE3A, UQCRFS1, RACK1,
RECQL5, BIRC6, LRRC38, AS3MT, GAB2, EXOC5, PMM1, MEPE, MTPAP, LAX1, ROPN1L, TM4SF1, MRPL54, NOP56, SCGB3A2, HMGN1, MON1B, ATG5, UCN, MGAT4C, TSPAN6, SPOPL, MRPS15, RGS2, ACTR10,
TSR2, SLC16A5, UGDH, SOX15, STC2, TTC39B, CUL9, SLC35E3, ZBTB7B, CACYBP, METTL27, ASL, PEA15, ABAT, RAC3, NAP1L3, MORF4L2, SYNC, BBS4, PBDC1, NUDT11, TARBP2, PACRG, IDUA, TMEM179,
FAM149A, SEC23A, SHMT2, DNAH14, SLCO3A1, POSTN, TAS2R16, SEC24A, KIF15, MVD, GYG1, CACNG1, CFI, CTTN, HCAR2, ARHGEF6, YARS2, SLC22A23, GRINA, NEMP1, ZNF665, MAP1B, PACSIN1, LAMP3, LDHD,
GRIP2, CEP43, RPS10, LANCL3, PCDH9, CORIN, OR2B11, ARMCX1, TMEM114, VAT1, MAOB, EPAS1, SLC9B2, ASB5, SLC4A3, CCER1, MANSC4, CPA5, TRAM1L1, CCDC66, DGKQ, AP3B1, OPRL1, NAV1, CGREF1,
PMVK, DCLRE1A, RHBDD1, TMX2, CHUK, SLC22A17, AGR3, ATG9B, SPG11, CCT3, MAP2K3, EPHB4, PODXL2, LMX1B, NBR1, TLE2, NTN3, CDHR4, AP3S2, HEXD, AMPD3, TMEM185A, HELT, ADAM20, USE1,
GIGYF1, GATAD1, PMEL, SLC39A7, PAX5, RB1CC1, ZFP2, PSMD1, EXOC1, LRP1B, TMX4, COPS6, SIRT4, PSME2, AP3B2, S100A10, TMEM126A, CASP8, PRKN, TRAPPC3, GANAB, AP3M1, FXR1, SNX5, CDK10,
RAB11A, SNRPD2, IGDCC3, NFKBIL1, CIDEB, DNTTIP1, POLL, PDGFRL, EIF4B, SARS1, AMN1, ZNF652, PSMA5, SERPINB8, UHMK1, ATPSCKMT, RPL10, PGM1, RPAP1, POLR1C, MYOM3, EIF3I, PBLD, MANBA, RPL23,
PFDN4, ATP13A1, S100A4, CARMIL3, HSDL1, PIM2, ZSWIM8, LONP2, CDC23, SH3GLB2, LRPAP1, SRP19, GPR174, DECR2, VPS18, RUNX1, LIPT1, NUP214, HPRT1, FOXA1, RAB34, CDADC1, RRM2B, LIMS2, LCTL,
CDK14, HYCC2, ADCY7, CDH22, BNIPL, USP34, ZBBX, PCBP4, GATA3, TRAPPC4, HIGD1A, RUFY2, CSPP1, URM1, PRMT2, USP14, IQCJ, CCT4, STK33, BLTP1, CCDC78, RABEP1, ATP5MC1, MAP2K2, COMTD1,
SLC13A2, SNAPC1, EOGT, USF3, UBXN7, ZNF76, MCEMP1, ZNF692, GPALPP1, NUP98, FCGR1A, CLPTM1, RPL37A, DOHH, CDS2, PQBP1, HYOU1, CD72, VIT, GP1BB, CREBRF, NCAM1, RPS28, CHODL, DGKK,
TNFSF8, SLC25A53, LMF1, DISP2, PPP1R16A, RNF34, LNPEP, GLYR1, DGKA, ZNF799, RAC2, JMJD4, PCSK7, PTCHD1, COPS5, C7orf25, PSMB7, FASN, CLPS, IRX4, VAPB, MAEA, ZBED5, AKAP8, OSBPL9,
HM13, C10orf90, SLIT2, PSMG1, PFKFB1, GPKOW, CHAT, PRKRA, BEGAIN, HSPBAP1, JADE3, UCK1, RTN3, GPC5, OR52D1, CEP162, COPS3, XBP1, COX7A2L, PPP1R3F, PPIL1, SGCB, COQ4, SPAG4, KXD1,
PNOC, ANKRD6, PPT2, GGA2, RGS11, SLC37A4, TRAP1, NPLOC4, RERE, SUMO1, MINAR2, PITHD1, NCCRP1, SLC10A2, PCSK6, ANKS1A, NDC80, RAD51, NCBP2, RCAN2, IL1R1, EXOSC10, MAOA, DNAAF3, STON2,
MAST1, FARSB, FLT3LG, UQCRC1, IFT88, DDX24, CMTM2, RBM6, TMED7

Low expression (452):
SP6, ZHX2, CLIP1, KLF10, ATXN1, FAF1, LARP4B, TBR1, FBXO6, MARK2, ANKAR, SLC4A11, SLC25A45, GCAT, PRKD3, RBM28, SYNGR4, ESCO2, RPUSD4, ORC1, HEYL, RAPGEF3, BSPRY, GCC2, CERS6,
SERPINA10, OR4K1, ALOX5AP, SIGLECL1, RBM20, CDKL3, SP7, PIERCE2, CETN1, THAP11, USP1, RFC4, PWWP2B, INF2, LRRC66, PLAG1, CCDC12, MOCS3, HNRNPA2B1, STRA6, RFX2, FBP1, U2SURP, CLBA1, ABHD16B,
ELOVL4, COXFA4L3, COX7A1, CYP1B1, ISX, PLXND1, FTSJ1, PODN, F10, MYLK4, SLC25A30, KIF3B, ARID3A, CYP4A22, IL17RD, PPP1R26, FBXL18, RSF1, GYPC, FADD, PLCH2, C1orf53, PHYHIP, C1QA, YIPF4,
SMARCE1, GATB, AMBRA1, HTR7, HYCC1, FSCN3, ZCCHC8, SFTPA1, HIP1, ITK, RSPH6A, LOC100129520, IL31RA, ING4, POLA1, UBE2W, CDC40, UBE2B, TGM1, SOST, PABPC1, DEPTOR, LYRM2, MTA2, C9orf152,
ARPP19, HLF, TAOK3, DNASE2B, NIPAL1, ISG15, ZNF627, NUDT9, PCDHB15, WWC1, MTX1, FETUB, PEX11G, SAMD8, CCDC9B, ZBTB24, BAIAP2L1, PLPP4, ANKRD40, RGR, LARP7, HOXC10, LENEP, LCN8, SULT2B1,
GPR15, SLK, GGH, ITPRIPL1, PHKG1, SELENOS, WDR62, SMIM3, POLR1F, PARP14, ECM2, KLHL28, ADAMTS13, NXNL2, SLC44A1, ADGRG7, SLC26A11, MRPL33, PTN, MZT1, TRIM54, PTK2B, AXIN2, C5orf47, ALPI,
IL24, SPDYA, THAP7, C8orf33, SMYD1, IDO2, CTDNEP1, POLR3C, DELE1, DOCK8, CCHCR1, FANCB, MEF2D, MATN2, DNAJB11, ANKRD22, MRTFB, ROR2, ATXN7L2, APOF, RTKN2, BRME1, LIMD2, CEP95, REEP6,
POLR2D, SORCS2, FAABTP, LIPI, GGT6, TRPM8, SPACA4, NMRK1, NPPC, GAPDHS, THRSP, MRPS21, DUOXA2, HFE, RADX, TPK1, RNF220, CD7, NRN1L, DCTPP1, PPP1R3C, RGS20, CIZ1, THBS1, ATF7IP2,
RBMX2, SYCP1, PPP1R3G, F2, PHF21A, ERI2, MAD2L2, NANP, B4GALT2, MYBPC2, UGT2A3, AMDHD2, NUDT13, SMIM24, RAB40B, MTMR2, TRDN, TERT, ERMAP, SSC5D, TLCD3A, OR4D5, CELF5, TAF5L, XKR7,
CSRNP2, TXLNB, NMI, GDPGP1, CETN2, IL1A, CALML4, OC90, TAS2R39, VEGFC, TSLIG3A, HHIPL1, PIGQ, TMEM220, TNNI2, ATP7A, CCDC125, NEUROD2, CNOT6, FOXR1, SUGCT, DNAAF19, TMEM247, TNFSF4, ZNF287,
S100A5, CIMIP6, REEP3, HTR3B, DAB2, SULT1B1, CLPSL2, TNS4, ART1, TCL1A, CITED2, IRF2, MAP3K1, EFNA3, DLX4, WDR19, IL25, EEPD1, TOB2, NEK6, SYNJ2, BRIX1, ARHGAP15, JAM2, CDC26,
IGF2BP2, IGFN1, MAIP1, POFUT1, DCUN1D3, RAB5IF, CCPG1, QRICH1, ADRA2A, BCL9L, NMT2, SLC15A2, A3GALT2, FITM1, EIF2AK1, STARD8, DVL2, PTGR1, TSSK4, GPA33, CHAD, RGS19, MCOLN2, F13B, ZNF605,
NFXL1, PROKR2, KIN, STX11, CFAP300, SIX6, SEC14L3, RAP2B, MEF2A, TIPE2, HOXD3, SLC25A40, REEP4, NR4A2, CCDC182, SIGLEC10, KPLCE, C8orf74, GJA3, ESS2, KAT6A, FZD1, HYAL3, POMK, HADH,
DDN, LPIN3, C1orf198, CABP4, NOAZFP, GSG1L, FAM13C, MS4A2, VNN1, AP3S1, IL17B, IL12RB2, CRYGD, CACNB4, TLR6, TAAR2, FRZB, JAG1, CCL20, ACSS1, SLC17A5, FAP, PFN3, TEX55, SUN5,
ZC3H18, LRRC2, SORBS2, SERPINA6, SAMD4B, NOC2L, MYBL2, CYB5D2, CASTOR1, ATP6V0D2, CORO1A, SF3B3, FAT4, PTBP3, PTGDR2, IGSF21, PLSCR4, WDR76, LRP2, KHDRBS1, TP53I11, MALT1, SLC35G6, LUM, SUGT1,
CTCF, C11orf86, RRP36, PCK2, IGF2BP3, FBXL20, F11R, APBB1IP, B9D2, SPATA2L, GLRX2, SYCP2, TEK, LXN, FGF8, CCRL2, JARID2, ZNF362, MIDN, SPATA19, EMILIN1, TREH, MSH4, FAM81A, KBTBD11,
ZNF14, TMEM132D, INSM1, NOTUM, CREB3L4, LHX9, ZCCHC24, KRT24, SMO, GSDMD, RBCK1, TBC1D10A, HOXB9, EEF2KMT, MFAP4, FABP12, TTC9B, ACTRT2, CCL11, UCK2, ZNF322, TMEM164, REM2, TIAM2, IFI16,
EDARADD, DAZ2, OR13G1, ARSJ, MAGT1, SMCR8, PRSS23, LPAR4, KRT8, PYCR1, LUC7L, MMP20, CFAP276, CDH19, ABHD17C, CCDC73, SPATA6, ETV1, TBX19, CD151, CCNA1, OPTC, PRX, CALHM4, GUCA1B,
TCAP, FBXL5
